Organism: Homo sapiens
Source: Enrichr library Enrichr Users Contributed Lists 2020
Set type: gene lists contributed by users
Resource: https://maayanlab.cloud/Enrichr

Genes (337):
AADAT ABHD14A ABHD5 ABL1 ACADSB ACER3 ACVR2B ADARB1 AGBL2 AGFG1 AGPS ALG1 ALG1L2 ALK ANKS1B AP2B1 AP4E1 APMAP ARAP3 ARHGAP24 ARHGEF28 ASAH1 ATG12 ATG16L1 ATG2B
ATL2 ATM ATP11A ATP11B ATP1A3 ATP6V0A2 ATP7A AZIN2 BCL6B BID C1QTNF2 CABIN1 CAPRIN1 CARHSP1 CCDC92 CCT6A CD2AP CDC123 CDC37L1 CDCA7L CDCA8 CDH1 CDH2 CDK12 CEP76
CEP85 CEP89 CFI CHM CHRNB2 CILP2 CLCN6 CLDN16 CLNS1A CLTC COG5 COL4A2 COL9A1 COQ3 CRIM1 CRLF3 CSRNP1 DAB1 DDX20 DEPTOR DGKI DHRS2 DLC1 DLL4 DNAH5
DNAJC3 DNAJC7 DOCK8 DRG2 EDC3 EFHD1 EIF4G1 ELL2 ELMOD3 EMC10 ETFA ETNK2 FANCA FARSA FBXL20 FDX1 FIS1 FKBP10 FMNL2 FOXC1 FRG1 FRRS1 GAK GALNT12 GALNTL6
GARNL3 GCLM GLG1 GLIS3 GLT8D1 GNAI2 GPHN GPRC5C GPRIN2 GRIP1 GTF2E1 GTF2H3 HLCS HOMEZ HS1BP3 HSP90AA1 HSP90AA4P HSPA8 HSPBAP1 IDO2 IL17RD IL6ST IMMT INPP1 INPP5E
INSR IQCB1 IRF9 ITIH2 ITPR3 JKAMP KAZALD1 KCNJ12 KCNJ18 KCTD9 KDM2B KIF5C KLHL32 KRABD3 KRABD5 KREMEN1 L2HGDH LAMA3 LMCD1 LOX LPL MACROD1 MAG MAK16 MAPKAP1
MAST3 MBD3 MGST3 MICU3 MIEN1 MMS19 MORN1 MSH6 MTG2 MTUS2 MYBPH MYH15 MYH3 MYOM1 NAGK NDC1 NDEL1 NDFIP1 NDUFAF6 NDUFB1 NDUFS6 NFATC2 NOC2L NOD2 NOP9
NPRL3 NR3C1 NRSN2 NUDT5 NUP35 ODF2 OSGIN1 OSTC OXSR1 PABPC1 PABPC3 PAFAH1B2 PARK7 PARP6 PDE8A PDHB PDHX PDZD2 PDZD7 PICALM PITPNM2 PKN1 PLCXD2 PLOD1 POLA2
POLDIP3 POLK POLR2F PPIG PPP6R2 PRDM6 PRSS12 PSME4 PTPRG RAB5A RAB6B RAB7A RAD17 RAD50 RB1 RBFOX3 RBMS1 RC3H1 RECQL RGS7 RPAP3 RPUSD2 RRP36 RSF1 RSPH10B
RSPH10B2 RTN1 RYR3 S1PR3 SACK1D SAP130 SAV1 SDHB SEC22C SENP5 SERINC2 SERPINE1 SFMBT1 SGCA SGCE SGK1 SHCBP1 SHISA6 SHKBP1 SIKE1 SLA SLC12A6 SLC16A1 SLC25A16 SLC25A3
SLC25A5 SLC2A6 SLC35B3 SLC35D1 SLC35F2 SLC38A2 SLC51A SMAD9 SMC3 SNRPF SNX9 SORCS2 SOS2 SOX5 SPAG17 SPCS2 SPINT2 SPIRE2 SRI SS18L2 STX5 STXBP3 STXBP4 TACC1 TBC1D12
TBCA TBCE TBK1 TCP1 TCTN2 TEX261 TFB1M TGOLN2 THRA TICAM1 TLE2 TMED2 TMEM117 TMEM154 TMEM165 TMEM237 TMEM45A TMEM87A TOM1L2 TOX4 TPM1 TPM3 TPMT TPRA1 TRAPPC11
TRAPPC8 TRAPPC9 TRMT5 TRPM7 TSC22D1 TSHR TSSK3 TTC13 UBAC2 UBE2F UBE3C UBXN6 UNG USH1C UVRAG VPS13A VPS35 VPS9D1 VWA5B1 WDR4 WDR72 XPOT XPR1 XRCC1 YARS2
YTHDC2 ZBTB24 ZBTB47 ZEB1 ZKSCAN2 ZNF146 ZNF217 ZNF318 ZNF35 ZNF454 ZSCAN29 ZZZ3

Gene list: abl dawn
